# developmental and epileptic encephalopathy 114

Organism: Saccharomyces cerevisiae S288C
Source: Alliance of Genome Resources disease annotations
Evidence codes: IEA electronic annotation

A developmental and epileptic encephalopathy that is characterized by moderately to severely impaired intellectual development, onset of epilepsy within the first 18 months of life, and a choreiform, dystonic, or dyskinetic movement disorder and that has material basis in heterozygous mutation in the SLC32A1 gene on chromosome 20q11.

Associated genes (1):
- AVT1 (Avt1p): implicated via orthology, IEA based on SLC32A1 (Hsa)

Identifier: DOID:0051086
Synonyms: DEE114
Parent terms: is a autosomal dominant disease; is a developmental and epileptic encephalopathy
